Organism: Mus musculus
Source: Mouse Genome Informatics, Mammalian Phenotype annotations of single-gene genotypes

Genes whose perturbation gives this phenotype (1):
- Slc9a9 (solute carrier family 9 (sodium/hydrogen exchanger), member 9): Slc9a9<tm2d(KOMP)Wtsi>/Slc9a9<tm2d(KOMP)Wtsi> PMID:29362376

Phenotype: abnormal social play behavior
behavior performed in the absence of normal stimuli or behavior elicited by normal stimuli but not followed to the completion of the ritualized behavior pattern that is associated with the socialization of an individual into the group
Identifier: MP:0020437
Synonyms: abnormal social play behaviour
Parent terms: is a abnormal social/conspecific interaction behavior
